# cellular ion homeostasis

Organism: Homo sapiens
Source: Harmonizome dataset GO Biological Process Annotations 2015
Set type: biological process

Any process involved in the maintenance of an internal steady state of ions at the level of a cell. (Gene Ontology, GO_0006873)

Genes (417):
TRDN, RHAG, MICU2, BDKRB1, AGT, KEL, CCL28, LCN2, PTK2B, MT2A, OXTR, CCR8, ABL2, PRKCE, NDFIP1, SLC39A14, SLAMF8, SLC31A1, TMPRSS3, ERO1A, CXCR2, ABCB6, MICU1, KCNA5, BAX,
SAA1, SLC30A1, ATP6V0E1, CCL8, SLC25A27, PRKCB, PPT1, ATP5F1B, SLC31A2, S1PR4, NPTN, TPT1, DMPK, PSEN1, ATP1B2, CCL11, SLC4A1, ATP7A, CAV3, TFRC, TBXAS1, NEDD4L, ATP6V1H, CCL14, SLC4A9,
CXCR4, TACR1, SLC40A1, OXT, WFS1, PDE6A, ATP6V1G1, CACNA1C, EPHX2, TRPC6, TFAP2B, ATP1A1, IMMT, CLN6, MT4, DRD5, CCR6, CD55, RAB7A, JPH2, CDH23, XCL1, LRP6, HEXB, TMEM64,
VDR, CCDC22, FXN, RYR2, ATP6V0C, HRH3, RIC3, CKB, PML, SLC4A4, SLC4A3, FKBP1B, ATP6V1G2, SYPL2, HMOX2, RAB39A, CSRP3, CHRNA9, PLCE1, F2RL1, ATP6V1G3, ATP6V0A2, ATP2B4, S1PR3, HRH4,
P2RX7, ATP13A4, ATP6V1C2, ELANE, FIS1, SLC30A8, ITPR3, HTR2C, SLC8B1, TFR2, CCR2, TRPM7, C1QTNF1, SLC9A1, CXCL13, FASLG, SLC9A8, TGFB1, SLC39A4, PROK2, ATP6V1A, CYBRD1, RHCG, SLC34A3, FGF2,
C7, EDN3, CCKAR, SLC34A2, AGTR2, GALR2, APLP2, SLC11A1, CALB1, SLC26A6, TRPC5, MCOLN1, TRPM1, VAPB, CNGB1, ITPR1, CD38, CLDN16, SLC35G1, GNA15, CUL5, CHP1, CLN5, HAMP, TRPV5,
SLC22A17, KNG1, ATP6V1E2, CYSLTR1, TAC1, CCL21, STEAP3, HTR2B, P2RY2, INPP4B, F2, HTR2A, ATP7B, RYR1, PDGFRA, LPAR2, TF, ATP6V0A1, MCUB, TNNI3, HMOX1, SLC39A13, KCNMA1, CFTR, GPR3,
GRM1, AVP, CACNA1A, ATP2C1, LCK, NPY2R, CASR, TMEM165, ATP6AP1, FGF23, GALR1, ABCG2, ESR1, FTMT, FTHL17, STC1, TCIRG1, CCKBR, ARF1, CCL5, DRD4, CCL1, CLCN3, MELTF, SCO2,
CP, CCL23, GNG3, HERPUD1, BCAP31, SLC12A5, SLC46A1, PTGER3, PIK3CG, GRIK2, SLC11A2, GPER1, SOD1, BAK1, CALCA, KCNK3, BMP6, ATP1A3, ENPP1, AVPR1B, CALCB, PLN, NMB, LPAR3, C5AR1,
UTS2, CCR3, SLC4A8, PLA2G6, BCL2, ADRA1A, STOML2, ADCYAP1, JPH4, ATP2A1, DRD2, NMUR2, SLC4A10, CAMK2D, PKHD1, FXYD1, NHERF1, SLC39A6, SMDT1, JPH3, TGM2, CCL15, CCL13, HIF1A, PTH1R,
AQP11, GRIN1, ATP1B3, ATP6V1D, AGTR1, LPAR1, KCNJ2, GTF2I, DRD1, XCR1, S1PR1, MAFG, MT3, ANXA7, MCHR1, ATP1A4, C3AR1, HPX, CALB2, P2RY4, ATP6V0D2, XK, ATP6V1F, RAP1GDS1, EDNRB,
ATP2A2, ATP1B1, APP, CCL7, C5, PIK3CB, ABCC2, MYC, ATP6V1C1, PTH, NOX1, GRINA, HEPH, RYR3, SLC24A2, SLC8A3, FTL, CALR, STIM2, ATP6V0D1, TPCN2, GDF2, IL2, HRC, ERFE,
ATOX1, GNA13, CCR1, SLC26A3, CHRM2, PDE6B, CCR10, CAV1, SLC4A11, GCK, AVPR1A, CD24, RGN, SCO1, PLCG2, GLP1R, UTS2R, CACNA1F, ATP6V1B2, ACO1, ATP6V1B1, MCUR1, TRPV4, EDN2, GJA1,
JAK2, HCRT, CD52, ABCB7, TBXA2R, CCL2, ATP1A2, CHRNA10, JPH1, OPRL1, ATP2B2, F2R, GNB1, DDIT3, MT1X, EDN1, IREB2, CRHR1, ATP6V1E1, TRPC7, GNAT2, CCR9, TRPM8, LTF, NPFF,
PTPRC, PRKACA, CCL3, SV2A, SLC4A5, DRD3, EDNRA, DLG4, NOL3, PKD1, CLN3, ATP6V0E2, GPR12, PVALB, SLC30A5, NUBP1, RXFP3, TRPC4, RMDN3, FTH1, DISC1, RAB20, ALAS2, GHRL, ABL1,
TMBIM6, GPR6, GIPR, CD40, TTPA, STC2, SLC4A7, ITGB1, PRKCA, APOE, TRPC1, CACNB4, ADM, BDKRB2, ANK2, CCR5, PKD2, SLC4A2, CXCR3, FKBP1A, ATP6V0A4, MCU, RAB38, PRNP, SLC8A1,
CXCL12, IBTK, PSEN2, TESMIN, CCL19, CCR7, CLIC4, HFE, SCARA5, CA2, CHERP, GCM2, CCR4, SLC24A4, FLVCR1, ATP6V0B, P2RY1

Link: http://amigo.geneontology.org/amigo/term/GO:0006873
